Organism: Mus musculus (genes given as human orthologs)
Source: Harmonizome dataset MPO Gene-Phenotype Associations
Set type: phenotype
Association: gene-phenotype associations from phenotyping studies of knockout mice
Measurement: association by various assays depending on phenotype

Genes (56):
- ARHGDIB (Rho GDP dissociation inhibitor beta)
- BANK1 (B cell scaffold protein with ankyrin repeats 1)
- BCL3 (BCL3 transcription coactivator)
- BIRC3 (baculoviral IAP repeat containing 3)
- BTLA (B and T lymphocyte associated)
- BUB1B (BUB1 mitotic checkpoint serine/threonine kinase B)
- CD22 (CD22 molecule)
- CD300C (CD300c molecule)
- CD72 (CD72 molecule)
- CD81 (CD81 molecule)
- CHRNB2 (cholinergic receptor nicotinic beta 2 subunit)
- DOK1 (docking protein 1)
- DTX1 (deltex E3 ubiquitin ligase 1)
- ELF4 (E74 like ETS transcription factor 4)
- FASLG (Fas ligand)
- GABPB2 (GA binding protein transcription factor subunit beta 2)
- GAPT (GRB2 binding adaptor protein, transmembrane)
- GPR132 (G protein-coupled receptor 132)
- IGHM (immunoglobulin heavy constant mu)
- IKZF3 (IKAROS family zinc finger 3)
- IL2 (interleukin 2)
- LILRB3 (leukocyte immunoglobulin like receptor B3)
- LYN (LYN proto-oncogene, Src family tyrosine kinase)
- MARK2 (microtubule affinity regulating kinase 2)
- MYC (MYC proto-oncogene, bHLH transcription factor)
- NCOA3 (nuclear receptor coactivator 3)
- NFKB1 (nuclear factor kappa B subunit 1)
- NFKB2 (nuclear factor kappa B subunit 2)
- NFKBIA (NFKB inhibitor alpha)
- OTUD7B (OTU deubiquitinase 7B)
- PARP14 (poly(ADP-ribose) polymerase family member 14)
- PAWR (pro-apoptotic WT1 regulator)
- PDCD1 (programmed cell death 1)
- PKN1 (protein kinase N1)
- PLCG2 (phospholipase C gamma 2)
- PLCL2 (phospholipase C like 2)
- POU2AF1 (POU class 2 homeobox associating factor 1)
- PPARG (peroxisome proliferator activated receptor gamma)
- PRKCD (protein kinase C delta)
- PTPN22 (protein tyrosine phosphatase non-receptor type 22)
- RASSF5 (Ras association domain family member 5)
- RHOG (ras homolog family member G)
- S1PR2 (sphingosine-1-phosphate receptor 2)
- SAMSN1 (SAM domain, SH3 domain and nuclear localization signals 1)
- SFN (stratifin)
- SIAE (sialic acid acetylesterase)
- SLPI (secretory leukocyte peptidase inhibitor)
- SPTA1 (spectrin alpha, erythrocytic 1)
- SYK (spleen associated tyrosine kinase)
- TANK (TRAF family member associated NFKB activator)
- TNFRSF13B (TNF receptor superfamily member 13B)
- TNFRSF21 (TNF receptor superfamily member 21)
- TNIP1 (TNFAIP3 interacting protein 1)
- TYROBP (transmembrane immune signaling adaptor TYROBP)
- UNC93B1 (unc-93B1 regulator of TLR signaling)
- WIPF1 (WAS/WASL interacting protein family member 1)

Gene list: increased b cell proliferation
greater than normal expansion rate of the B cell population by cell division in response to stimuli (Mammalian Phenotype Ontology, MP_0005154)
Link: http://www.informatics.jax.org/searches/Phat.cgi?id=MP:0005154
